Dipodomys simulans: curated Gene Ontology annotations
Source: UniProt-GOA
Evidence codes: ISS sequence or structural similarity

mitochondrial inner membrane (cellular component, GO:0005743)
- MT-CYB (Cytochrome b): located in, ISS
